# hsa-miR-200b-3p (part 1 of 2)

Organism: Homo sapiens
Source: DIANA-TarBase v9

Genes raised by the microRNA, by Western Blot (2):
CCNE1, HDAC3

Targets supported by Chimeric fragments, HITS-CLIP, PAR-CLIP, RNA-Seq, qCLASH (1):
- JUN (Jun proto-oncogene, AP-1 transcription factor subunit)

Targets supported by ELISA, HITS-CLIP, Luciferase Reporter Assay, Western Blot (2):
FLT1 KDR

Targets supported by HITS-CLIP (1105):
LYPLA1, NACC2, RECK, UTP18, ENSG00000289694, ABCC10, SNRNP27, COPA, ZNF385D, LARP1B, TRAPPC14, TRAPPC11, ARPC5L, TOMM70, MCM3, TMEM126B, DLST, COMMD3-BMI1, SNRPB2, KBTBD2, UNC119B, NSUN3, FDPS, BTF3L4, PPP2R5C,
SLITRK5, MTCL3, ABHD16A, DARS2, INSR, RB1CC1, PPM1K, VBP1, PPP2CA, HTATSF1, DPH3, ATP5F1B, IMMT, ENSG00000287694, DENND1B, FRS2, OSBPL6, HNRNPH1, PSIP1, HECTD2, SPATA2, TAF3, RBM27-POU4F3, GAN, PCLO,
ARID4A, LMO7, DCTN5, ARF6, MMUT, TLE4, TOGARAM1, MARK1, GNG12, NAP1L2, ARL15, ATP6V1D, UBE2D1, NR1D2, OGT, IPO7, HSPA4L, BOD1L1, TNPO1, POLR1B, PAM, SNX19, SETD2, CREBRF, GPRASP1,
CMIP, GREB1L, YTHDF2, ATP13A2, PLSCR4, PGR, SEMA6D, NOP10, USP38, FRMD4A, LNPK, ATAD2B, GMFB, WASHC4, GPR137C, TRNAU1AP, SPTSSA, ORMDL1, AGFG1, LAMA2, CPEB3, RALGAPB, SRSF10, CNOT11, HERC1,
S100PBP, CCNL2, MAPK1, WBP4, HACL1, ZBTB18, FHIP2A, GPNMB, PIGBOS1, NOVA2, TM4SF18, PHYHIPL, RAB5C, METAP2, RC3H2, REEP3, SYNE1, CCSAP, MBIP, PCF11, CBLL1, PPP1R12B, TSHZ2, NRIP1, SUCO,
LTN1, CEP97, ENTPD5, SSH2, DTNA, NCOA4, XRN2, SASH1, ATP5MC3, IGF2BP2, ZNF827, TM9SF2, SLC4A10, KCNQ3, TMED9, CADM2, SOX11, EBF1, CCDC85C, BBS2, DFFA, USP24, MIEF1, ACVR2B, GIT2,
PARG, CWC22, DOCK5, USP16, DHX29, UBE2B, UEVLD, CEBPD, PDE12, C12orf56, PCGF5, SMG8, CNTNAP4, MAP4K4, MMP16, CLCN5, MAGI1, SENP6, ARFGEF3, POT1, ZNF267, RBM47, DOLK, TRMT5, TBC1D14,
DDB1, PCM1, KDM5A, SCAF11, RMND5A, LRP1, MICU3, CYP26B1, VLDLR, CAMK1D, SMAD5, CREBBP, HMGCS1, CDC42, KIF26B, SATB2, GPD1, ENSG00000283580, KIT, STXBP5L, C4orf46, SIK2, KIF3A, TBC1D12, LIN9,
FXR2, TLK1, PIGK, DTWD2, NFASC, LRP2, MYH10, SRBD1, FAT4, GPR180, CWF19L1, GPM6A, TBP, WNK3, ZRANB2, PROSER1, SSB, ATXN1, USP25, PSMB2, ARHGEF12, ENSG00000251184, RALBP1, CREB3L4, PAPSS1,
UBA2, TMX4, ADNP, DDX20, RFX1, WNK1, ORMDL3, HNRNPR, NUP98, ALG2, CSDE1, NDST1, EIF4A3, SNRPD1, SEC24C, UBE2V1, ARHGEF17, OXSR1, FOXC1, SEC24B, KDM4C, DPF3, KDM6B, MLLT10, LATS2,
EPHA6, ST18, EGLN1, MRPS35, SLC16A9, ZMYM4, ATXN7, HS3ST4, FASTKD5, QTMAN, OGFRL1, SBNO1, CS, PHLPP1, HOXC13, GRIA3, GBE1, RAB4A, EFR3A, SNX30, CUL2, PTP4A1, SH3GLB1, CNBP, IGF1R,
GABARAPL2, SOCS5, UPRT, RAB7A, VCPIP1, XAB2, UBA6, SGTB, UGP2, MFHAS1, NAA35, MARCHF7, CCT4, UNC5B, RBM27, ATP10D, GNL1, PLXNA2, KPNA6, IRS2, PATZ1, TDG, TEAD1, GLRA2, KCNV1,
ZBTB10, HNRNPK, FKBP4, RFX7, ZNF805, ACOT7, POMP, GLRB, TRPM7, LMLN, TMEM243, CHST9, ARRDC3, SF3B1, KPNA3, CCND2, LRRK2, ATP2A2, DEK, GIGYF1, DCAF1, NAP1L1, SLC1A2, BRWD1, ZCCHC14,
EPHB1, ZBTB43, EI24, USP9X, MGAT4A, ADAM22, STK38L, KBTBD6, YAF2, TRIM33, GCN1, PRKCB, HMGB1, SIKE1, CBX4, HNRNPF, JOSD1, MBNL1, ATP11B, DMXL2, DCUN1D4, BICD1, SNRPN, HELZ, SAMD4A,
MPZL1, CITED2, ENSG00000287856, CHD8, TSPAN13, MTA3, CPB1, LIN7A, PPM1E, FMR1, SEC14L2, RTN4, MTSS1, ACTR10, CDH11, GPC6, GTF2A1, RGL1, SNRPB, SYNRG, PUS7L, FGD6, TTK, DNA2, RICTOR,
FUT9, SLC23A2, ENOPH1, CDCA7, STARD13, TRIM59-IFT80, KLHL9, UBR5, MCM10, FAF1, USP32, RPAP3, KIAA1671, ENSG00000228144, SNX13, NME1, ASB3, CACUL1, ENSG00000214265, STX16, ETNK1, DDIT4L, HAPSTR1, CWC15, DUSP3,
SLC25A42, GLCCI1, TNKS2, LACTB, NFYA, PIP4P1, RAB5A, STON1, CNOT6, ADAM23, FNDC3A, VPS13B, PRDM16, PREX1, LIN7B, TTC28, AKAP8L, TASOR2, CCDC117, SLC5A6, TRIM2, HP1BP3, NPC1, EGR1, BSN,
ZNF281, SFXN1, PPP6R3, SCAF4, ZNF148, GAB1, ZNF711, USP42, MATR3, SNX6, SUZ12, EIF5B, FAM219A, CFAP298, POU2F1, REPS1, P2RY12, WDR17, PCNX1, NUP153, NRDC, PLA2G12A, CHD9, AGFG2, ATRN,
TDRD7, CHD7, STON1-GTF2A1L, PATJ, DACH1, HDHD2, AGO2, PITPNA, HEATR5A, PRRC2C, DNAJB14, GRIN2B, DYRK2, STAG1, ENSG00000285839, IFT80, FOXJ3, MSL1, SECISBP2L, ZCCHC8, UIMC1, ZNF326, TBC1D23, MSANTD4, EIF4G3,
IBA57, ZFR, TTLL7, C6orf120, MYCBP2, RIMS2, COP1, REEP1, CNOT9, GNAQ, ENSG00000289720, ENSG00000283228, BTBD3, MRPL42, CHKA, ARL8B, USP15, EXOC5, SMC5, GOLGA4, SMU1, ZBTB9, SRGAP1, TSR1, GPR27,
OGA, PAN2, ELP1, IQCE, SLC38A6, IFT70B, RNF145, TP73, XPO4, MED23, CCDC47, SMCHD1, SIAH1, IKZF2, ASAP2, HCFC2, NIPBL, CHD2, KIF14, KATNAL1, KIAA0930, KLHL3, PRKRA, NR3C2, PEAK1,
USP33, OLFM2, DMAP1, ATP2C1, PHRF1, PPIL2, SLC38A9, SNX10, ATXN7L1, RBMS3, UBAC2, SEC63, CLVS2, PAN3, MYSM1, FBXL5, SAR1A, C4orf33, TXNL4B, NR3C1, GLRX2, LMAN1, PAPOLA, ABHD4, ACTR3,
RYR2, REV1, SPRY4, ATG2B, E2F3, ENPP4, WDR36, CLCN3, PLCG1, FHOD3, SYNCRIP, ENSG00000273217, ARMCX2, MARCHF8, FIGNL1, BLTP1, ESRRG, UBR2, RBM5, RWDD2B, SURF4, PHACTR3, AMER2, SFMBT1, SON,
MED13, PRKCE, ITCH, SOS2, CECR2, PLS1, PTPRD, GFM1, KCTD20, ZNF891, SLC41A2, PPM1H, ABL1, CEP350, TNRC6C, OSBPL8, RXRA, DIDO1, PRKAG2, YPEL2, TOP2B, RHBDD1, PXK, DNAJC13, FARP1,
VKORC1L1, GDA, KDM6A, FUBP1, STXBP5, PTPN13, PPP2R5A, SYT1, KRR1, ACVR2A, PLK4, NDUFA11, PDPR, WNK2, RTN3, CSNK1G3, APBB2, RBMXL1, ENSG00000290315, H2AC8, RALGAPA1, NR2C2, ITM2B, CNNM2, ARHGEF3,
ENSG00000284057, SNURF, FNBP4, PCDH9, PDCD4, KIF11, SLF1, PDS5B, NCOR2, RAPGEF4, CTBP2, FAM135B, EPC2, DYNC1LI1, RABEP1, ZFY, AFF4, DOCK4, GUCY1B1, RLF, ZBED4, SCRT2, ERMARD, SYBU, EFNA1,
RPS29, JAKMIP2, CACNB2, EFNB2, TUBB2A, HIVEP3, PRMT3, HOMER1, CIT, MDN1, ENSG00000285827, FRRS1L, NAA60, CNOT6L, TRIO, DOCK7, NUCB2, SORT1, RBSN, MTO1, COG3, SH3PXD2A, AKAP11, DR1, DAP3,
SH3D19, TLN2, NCBP3, ATP10A, PCDH7, FAT3, GALNT2, VPS13A, UBN2, MYCN, SPAG9, PTDSS1, RNFT1, SLC5A3, FNIP2, RHOA, TCP11L2, NUMB, ARPC2, CSMD3, C11orf87, PKIA, LSS, AP5M1, CEP41,
LNX1, PRKAR2B, ZNF644, RANBP2, WDR43, HIPK1, ZNF816, RAPGEF5, SORBS2, LRPPRC, MAML1, XKR8, SNX18, PPM1A, SOCS7, NT5DC3, RNF114, STK3, COPB1, DHX36, CPM, ZFC3H1, ABCB7, ENSG00000288725, GAREM1,
RORA, NCOA2, SLC41A1, TRMT10C, TRPS1, SPRTN, SMARCA2, ERC2, SLC6A17, VPS39, ERLIN1, PLCXD3, ATP2B1, PPWD1, NAA15, ZNF277, LATS1, TBC1D22B, GPRASP2, YY1, SCHIP1, ATP6V0A2, TBK1, APPBP2, EHHADH,
THNSL1, TBC1D4, TUBGCP6, RABGGTB, DNAJC8, YIPF4, ENSG00000283782, UBXN7, USP6NL, CDK13, YIPF5, RSF1, IQCJ-SCHIP1, NCOA7, CLIP4, MED14, POGZ, PTPRZ1, PPFIA1, PARP12, MMS22L, ELMOD1, PAIP2, FYTTD1, SFT2D2,
OPA1, ZBTB1, BACH2, LRP12, EIF2S1, VAPA, OLIG1, TIMM8A, AMOTL1, PHLDB2, ZMYND11, DDX6, DHX9, NF1, THRB, AKAP9, ELOVL6, ENSG00000254673, CEP85L, PTCH1, SERPINI1, WASF3, MITF, MAP3K1, UPF2,
HOOK3, DIP2C, REV3L, TFAP2C, NEDD4L, USP8, KLHL2, DEPDC1B, MBLAC2, DST, CGGBP1, SNX27, ATP13A4, SEPTIN4, ATR, BDP1, HNRNPM, C1orf50, RAD50, KIF2A, PRR11, SLC16A14, APC, HMGB2, MRTFB,
GINM1, TENT4A, ADCY2, HIF1A, EIF5A2, PKN2, EZH2, BRF2, EXOC6, CILK1, FIGNL2, TIMM21, LRRC7, SAP130, ZC3H15, RANBP9, EPM2AIP1, PEDS1-UBE2V1, NALCN, VTA1, RLIM, RPS20, RAP1A, LY75-CD302, FUT4,
KLHDC2, ATP6V1A, WTAP, PAQR3, XPO6, ATXN3, KDM7A, MAP2, USF3, ZDHHC17, ANGEL2, SVIL, GLI3, TBR1, NUP133, POLH, FUBP3, TRAPPC8, RHOT1, EXT2, FBXO30, HECTD4, SIPA1L2, CROT, PRICKLE2,
MED17, NEDD1, DOCK9, ACTR2, FGF9, IFT70A, GMPS, FAM13B, SMPDL3A, CHN1, STX2, ELAVL2, LCOR, DYNC1LI2, DLL4, CALCR, EEF1B2, RBM8A, KMT5B, CCT8, FRMD8, ROBO1, CLOCK, GNB4, TRHDE,
ERG, POU3F3, SOBP, BHLHE40, SSBP1, ELF2, OSBPL11, PJA2, BAG5, SINHCAF, SCAMP5, LONRF2, DSG2, ZFAND5, TUBA1A, PIP4K2B, ARFRP1, DGKH, SRRT, INO80D, PCYOX1, KLHL14, PPP6C, ATP5MC1, TSN,
GIGYF2, UBE2I, TMEM178A, OGFOD1, CCDC6, SRP9, ADRB1, MEMO1, SLC25A24, ALDH18A1, PALM2AKAP2, SYT6, KCNJ3, HCN1, LEO1, THAP1, E2F7, CDKN3, B3GNT2, NBEA, TRAM1, YRDC, FAM169A, LRRTM2, USP10,
LIG4, ITGB8, ADGRV1, GNS, ATP8A1, MGA, BLTP3A, PUM2, TAF5, ACSL3, CTDSPL2, EIF4G1, C6orf62, HIVEP2, KIF21A, LUC7L3, TAOK1, SEC31A, AQR, ANKRD50, GDAP2, NSFL1C, SLC12A6, SUOX, ASXL1,
CELF1, MDH1, PTK2, MIER3, RBL1, TMEM263, PIP5K1A, ZNF516, LIMCH1, MRPS21, FBXL17, TRERF1, UBE2V2, SYT11, MED1, MCRS1, RNF17, UNC80, SULF2, CENPF, CCSER2, GOLGA7, REL, ZBTB8A, AFF3,
SLITRK4, RAB30, G2E3, ZBED6, HNRNPH3, NCAPG, MSANTD2, NCOA1, MEX3B, RNF44, ACBD5, MTREX, UBE4A, ZBTB2, NET1, GATAD1, CPEB2, USP22, ENSG00000255330, EGR3, SLC35A5, INTS13, RBFOX3, ERGIC2, IL24,
MLLT3, PPP2R5E, MARF1, NPAT, QRICH1, RGS3, ETS2, SLC9B2, TOMM20, TIAM1, PIGV, BTBD7, FSD1L, NRBF2, HMG20A, ENSG00000265303, SLAIN1, FBLN1, MMGT1, SRRM4, RSPRY1, ARL3, BICD2, UNC50, MTARC1,
TSC22D2, ZC3H11A, ABHD18, EBAG9, OAZ2, FOXG1, ST3GAL2, PDK4, ENSG00000267740, TMEM14A, CACNA2D1, SATB1, ATF7IP, RND1, DOK5, TMBIM4, ATXN2, DCUN1D3, RBM12B, PIGN, CCNT2, RIMOC1, SLC24A2, HS3ST1, SHOC2,
UNC5C, SP4, TJP1, DERL1, IPO8, TMTC2, MCC, TTC27, HNRNPD, MON2, ATRNL1, PCDH8, RPS6KC1, PEG10, FEM1C, MTBP, FBXO22, FNIP1, PTEN, AGO1, ANKRD12, KCND2, NECAB1, UBR1, TRIM44,
EIF2AK1, PLAGL2, MAP3K2, CDYL2, WSB1

Targets supported by HITS-CLIP, Luciferase Reporter Assay (7):
- VEGFA (vascular endothelial growth factor A)
- DNMT3A (DNA methyltransferase 3 alpha)
- ROCK2 (Rho associated coiled-coil containing protein kinase 2)
- BMI1 (BMI1 proto-oncogene, polycomb ring finger)
- MYB (MYB proto-oncogene, transcription factor)
- ERBIN (erbb2 interacting protein)
- SP1 (Sp1 transcription factor)

Targets supported by HITS-CLIP, Luciferase Reporter Assay, PAR-CLIP (2):
- CCNE2 (cyclin E2)
- BAP1 (BRCA1 associated deubiquitinase 1)

Targets supported by HITS-CLIP, Luciferase Reporter Assay, PAR-CLIP, RNA-Seq (1):
- SEC23A (SEC23 homolog A, COPII component)

Targets supported by HITS-CLIP, Luciferase Reporter Assay, PAR-CLIP, RNA-Seq, qCLASH (1):
FN1

Targets supported by HITS-CLIP, Microarrays (51):
ALDH1A3, ASPH, AUTS2, BCL11B, CAPRIN2, CNN3, CNST, DELE1, DIMT1, DNAAF2, DOT1L, FBXO42, FOSL2, GABPA, GABPB1, GALC, HADHA, HK2, HMBOX1, HSPA9, HYOU1, IL1RAP, INPP4A, JAK2, LY75,
LYSMD3, MAP2K4, MSI2, MTERF3, NAA25, NDRG1, PITPNB, PLCB1, PLCL1, RALGPS1, RHOBTB1, RRP15, SCG2, SLC25A38, SLC30A1, SPTBN1, SPTBN2, SSR3, SYT14, TCTN2, TFPI, TMEM41B, TTPAL, U2SURP, XPR1,
ZNF770

Targets supported by HITS-CLIP, Microarrays, PAR-CLIP (5):
- SLC20A2 (solute carrier family 20 member 2)
- ZNF655 (zinc finger protein 655)
- TMEM170B (transmembrane protein 170B)
- GPATCH8 (G-patch domain containing 8)
- NR5A2 (nuclear receptor subfamily 5 group A member 2)

Targets supported by HITS-CLIP, Microarrays, PAR-CLIP, RNA-Seq (4):
CLIC4 ZNF697 KLF4 CHSY1

Targets supported by HITS-CLIP, Microarrays, PAR-CLIP, qCLASH (1):
- HSPA8 (heat shock protein family A (Hsp70) member 8)

Targets supported by HITS-CLIP, Microarrays, RNA-Seq (6):
DNAJB9, KRT80, ENC1, MTSS2, HIPK3, MGAT2

Targets supported by HITS-CLIP, Microarrays, RNA-Seq, qCLASH (3):
KTI12, DPY19L1, EHD1

Targets supported by HITS-CLIP, Microarrays, qCLASH (4):
- PABPC4 (poly(A) binding protein cytoplasmic 4)
- EPG5 (ectopic P-granules 5 autophagy tethering factor)
- AGPAT5 (1-acylglycerol-3-phosphate O-acyltransferase 5)
- CCNYL1 (cyclin Y like 1)

Targets supported by HITS-CLIP, PAR-CLIP (131):
ABHD17B, ABI2, ADCY3, ADGRL2, ALMS1, ANKRD17, ANKRD52, APBB3, APLP2, APP, ARHGAP5, ARIH1, ASAP1, ASH1L, ATP5MK, ATP6V1E1, BCL9L, BLTP3B, C21orf91, CBX1, CBX5, CCNT1, CERS6, CLASP1, CNOT1,
CPSF7, DCP2, DLC1, DPP8, DSTN, DYNC1H1, EDC4, EPRS1, EXOC6B, FAM117B, FAM168B, FAT1, FBXW11, FBXW7, FHL1, G3BP1, HIF1AN, HMGB3, HNRNPH2, HUWE1, IARS1, IPO5, JAG2, KLF12, KLHL15,
KMT2A, KRAS, LPGAT1, LRIF1, LRRC8D, LSM14A, MAL2, MAP1B, MARS1, MARVELD2, MBD5, MED13L, MEF2D, MERTK, MSL2, MTF2, MUL1, MYO9A, NCOA3, NFAT5, NFIA, NIN, NMT1, NSD3, NUP160,
NUP188, OXR1, PDIK1L, PHF12, POLR2D, PPHLN1, PPP1R10, PPP1R9B, PPP4R3A, PSMD2, PTBP3, PTPRG, PUM1, PWWP2A, RAD54L2, RASA2, RBM26, RIMS1, RLIG1, RPRD1A, RTF1, SENP5, SESN3, SLC25A3, SLC25A44,
SMC4, SOCS6, SPIN1, SPPL3, STK38, SUPT20H, TAB3, TANC2, TBL1XR1, TCERG1, TCF12, TCF4, TENT4B, TET2, THOC2, TRIM23, TRMT112, TRRAP, TUBB, TUT4, UBQLN1, USP14, VTI1B, WAPL, WDR45B,
ZBTB34, ZC3H4, ZNF200, ZNF292, ZNF518B, ZNF592

Targets supported by HITS-CLIP, PAR-CLIP, RNA-Seq (21):
- THBS1 (thrombospondin 1)
- PPP1R18 (protein phosphatase 1 regulatory subunit 18)
- SLC38A2 (solute carrier family 38 member 2)
- SLC4A7 (solute carrier family 4 member 7)
- SYNJ1 (synaptojanin 1)
- SLC30A7 (solute carrier family 30 member 7)
- SESN1 (sestrin 1)
- AP1M1 (adaptor related protein complex 1 subunit mu 1)
- NRBP1 (nuclear receptor binding protein 1)
- FNDC3B (fibronectin type III domain containing 3B)
- TOB1 (transducer of ERBB2, 1)
- PDGFA (platelet derived growth factor subunit A)
- IL6ST (interleukin 6 cytokine family signal transducer)
- ZSWIM6 (zinc finger SWIM-type containing 6)
- TMTC3 (transmembrane O-mannosyltransferase targeting cadherins 3)
- CUX1 (cut like homeobox 1)
- HSDL1 (hydroxysteroid dehydrogenase like 1)
- AP1S2 (adaptor related protein complex 1 subunit sigma 2)
- YAP1 (Yes1 associated transcriptional regulator)
- DUSP1 (dual specificity phosphatase 1)
- ANKRD44 (ankyrin repeat domain 44)

Targets supported by HITS-CLIP, PAR-CLIP, RNA-Seq, qCLASH (12):
CFL2, CRKL, HIPK2, KLF6, LRRC58, MARCKS, MMD, POGLUT2, QKI, RBFOX2, SYDE1, TIMP2

Targets supported by HITS-CLIP, PAR-CLIP, qCLASH (28):
- ADK (adenosine kinase)
- ANKRD13C (ankyrin repeat domain 13C)
- ATP1B1 (ATPase Na+/K+ transporting subunit beta 1)
- BIRC6 (baculoviral IAP repeat containing 6)
- CHD1 (chromodomain helicase DNA binding protein 1)
- CLTC (clathrin heavy chain)
- CPEB4 (cytoplasmic polyadenylation element binding protein 4)
- HCCS (holocytochrome c synthase)
- ITPRID2 (ITPR interacting domain containing 2)
- KDM3B (lysine demethylase 3B)
- LOC128125822 (uncharacterized LOC128125822)
- MACF1 (microtubule actin crosslinking factor 1)
- MAGOH (mago homolog, exon junction complex subunit)
- MLEC (malectin)
- NUFIP2 (nuclear FMR1 interacting protein 2)
- NUP155 (nucleoporin 155)
- PCBP1 (poly(rC) binding protein 1)
- PHC3 (polyhomeotic homolog 3)
- PKD1 (polycystin 1, transient receptor potential channel interacting)
- PLK2 (polo like kinase 2)
- POLB (DNA polymerase beta)
- PRPF8 (pre-mRNA processing factor 8)
- QSER1 (glutamine and serine rich 1)
- RBM33 (RNA binding motif protein 33)
- SIRPA (signal regulatory protein alpha)
- SLK (STE20 like kinase)
- SMARCC2 (SWI/SNF related BAF chromatin remodeling complex subunit C2)
- SWAP70 (switching B cell complex subunit SWAP70)

Targets supported by HITS-CLIP, RNA-Seq (86):
- AMFR (autocrine motility factor receptor)
- AMIGO2 (adhesion molecule with Ig like domain 2)
- AMOTL2 (angiomotin like 2)
- ATP11C (ATPase phospholipid transporting 11C (ATP11C blood group))
- B3GLCT (beta 3-glucosyltransferase)
- BICC1 (BicC family RNA binding protein 1)
- CALU (calumenin)
- CAMSAP2 (calmodulin regulated spectrin associated protein family member 2)
- CASD1 (CAS1 domain sialic acid O acetyltransferase 1)
- CDC25B (cell division cycle 25B)
- CDC73 (cell division cycle 73)
- CDH6 (cadherin 6)
- CDK17 (cyclin dependent kinase 17)
- CHMP5 (charged multivesicular body protein 5)
- COPS8 (COP9 signalosome subunit 8)
- CORO1C (coronin 1C)
- CRTAP (cartilage associated protein)
- CRYBG1 (crystallin beta-gamma domain containing 1)
- DENND6A (DENN domain containing 6A)
- DIXDC1 (DIX domain containing 1)
- DPY19L3 (dpy-19 like C-mannosyltransferase 3)
- DZIP1 (DAZ interacting zinc finger protein 1)
- EEA1 (early endosome antigen 1)
- EPHA2 (EPH receptor A2)
- EPS8 (EGFR pathway substrate 8, signaling adaptor)
- ETS1 (ETS proto-oncogene 1, transcription factor)
- EVI5 (ecotropic viral integration site 5)
- FAM114A2 (family with sequence similarity 114 member A2)
- FAM8A1 (family with sequence similarity 8 member A1)
- FOXF2 (forkhead box F2)
- FSCN1 (fascin actin-bundling protein 1)
- FSTL1 (follistatin like 1)
- GLIS2 (GLIS family zinc finger 2)
- GLS (glutaminase)
- GNAI3 (G protein subunit alpha i3)
- GOLM2 (golgi membrane protein 2)
- HAS2 (hyaluronan synthase 2)
